Gene set: Decreased Susceptibility To Herpesvirales Infection MP:0020917
Species: Mus musculus
Database: Enrichr library MGI Mammalian Phenotype Level 4 2024
Set type: genes associated with a phenotype
Resource: http://www.informatics.jax.org/

Genes (12):
TNFRSF10A, Khsrp, Tnfrsf14, Trim7, Ccdc50, Usp49, Otud1, Stat6, Spp1, Cd200r1, Jchain, Tlr2
